clathrin-dependent endocytosis
Candida parapsilosis CDC317, Gene Ontology annotations

An endocytosis process that begins when material is taken up into clathrin-coated pits, which then pinch off to form clathrin-coated endocytic vesicles.

Identifier: GO:0072583
Synonyms: clathrin coated pit-dependent endocytosis; clathrin-mediated endocytosis; CME
Parent terms: is a receptor-mediated endocytosis
Aspect: biological process
Evidence codes: IEA electronic annotation

Genes annotated directly: acts upstream of or within, IEA (6):
- CPAR2_400430 (clathrin light chain)
- CPAR2_402530 (uncharacterized protein)
- HOF1 (formin-binding protein)
- CPAR2_208730 (uncharacterized protein)
- CPAR2_400550 (clathrin light chain)
- BZZ1 (Bzz1p)
